Transcription factor: Nr1h4 (nuclear receptor subfamily 1, group H, member 4)
Organism: Rattus norvegicus
Source: UniBind robust binding sites (part 2 of 3)
Method: ChIP-seq peaks with a well-placed motif match, within 1000 bases of a transcription start site

Genes with a site, most supported first, continued:
Unc80, ENSRNOG00000061106, ENSRNOG00000061528, Arpc2, Cyp27a1, Retreg2, Glb1l, Stk16, Wdfy1, Rhbdd1, Cab39, Spp2, Septin2, Rab12, Arhgap28, Myl12a, Smchd1, Ddx3x, Ftsj1, Ribc1, Smc1a, Ofd1, Pgk1, Upf3b, Lats1,
Fuca2, Map7, Enpp1, Hey2, Cenpw, Esr1, Tcp1, Mrpl18, Igf2r, Plg, ENSRNOG00000051938, Phf10, Ermard, Dynlt2, ENSRNOG00000056729, Ppp2r1a, Trim28, U2af2, Fiz1, Isoc2a, ENSRNOG00000017306, ENSRNOG00000049661, Zc3h4, Opa3, Plaur,
Zfp526, Erf, Cic, Ceacam1, Ltbp4, Blvrb, Sertad3, Sertad1, Fam98c, Prodh2, Proser3, Psenen, U2af1l4, Lsr, Garre1, Lrp3, Uri1, Ccne1, Fam32al1, Etfb, C1h19orf81, Vrk3, Tbc1d17, Prr12, Nosip,
Aldh16a1, Kcna7, Bax, Nucb1, Ppp1r15a, Sult2b1, Cyth2, Tmem143, Gtf2h1, Tmem86a, Arrdc4, ENSRNOG00000051039, Akap13, Abhd2, Whamm, Mesd, ENSRNOG00000061221, Crebzf, Pcf11, Tsku, Ppme1, C2cd3, Pgap2, Rrm1, Trim68,
Ppfibp2, Eif3f, Ascl3, Tmem41b, ENSRNOG00000043180, Bmal1, Rras2, Copb1, Psma1, Arl6ip1, Ubfd1, Ears2, Xpo6, Nfatc2ip, Cdipt, Cdiptos, Tbc1d10b, Zfp764l1, Phkg2, Setd1a, Kat8, Bag3, Inpp5f, Ate1, Ppp2r2d,
AC109844.1, Kcnq1, Ccnd1, Ctsf, Znrd2, ENSRNOG00000062127, Mrpl49, Fau, Arl2, Sf1, Macrod1, Plaat3, Tmem179b, Taf6l, Ints5, Ganab, ENSRNOG00000019804, Asrgl1, Tmem216, Tkfc, Ddb1, Vwce, Psat1, Gnaq, Carnmt1,
Nmrk1, Vps13a, Ric1, Prkg1, Lipa, Ppp1r3c, Hhex, Cyp26a1, Slc35g1, Plce1, Cyp2c22, Ubtd1, Mms19, Hif1an, Nolc1, Gbf1, Wbp1l, Taf5, Gpam, ENSRNOG00000013993, Zdhhc6, Vti1a, Nhlrc2, Dclre1a, Shtn1,
Fam204a, Nanos1, Ces2i, Txndc11, ENSRNOG00000021902, Hapstr1, Mettl22, Ppl, Tfap4, Zfp174, Thoc6, Hcfc1r1, Ccnf, Traf7, Snord60, Nherf2, Ndufb10, Eme2, Clcn7, Unkl, Stub1, Capn15, Luc7l1, Rhbdf1, Crebrf,
ENSRNOG00000003977, Wwc1, ENSRNOG00000056168, ENSRNOG00000031208, Rufy1, Xtbd1, Skp1, Sap30l, Mrpl22, ENSRNOG00000022725, Arf1, Jmjd4, Snap47, Alkbh5, Prpsap2, Pigl, Cenpv, Slc25a35, Ctc1, Vamp2, Naa38, ENSRNOG00000045742, Tp53, Fxr2, Polr2a,
Plscr3, Gabarap, ENSRNOG00000018881, Camta2, Zfp3, ENSRNOG00000014072, Spns2, Mnt, Sgsm2, Tsr1, Wdr81, Ssh2, Pitpna, Myo18a, Flot2, Vtn, Ccnq, Zfp207, Nle1, Mrm1, Vmp1, Ptrh2, Ypel2, Prr11, Ska2,
ENSRNOG00000055105, ENSRNOG00000053959, ENSRNOG00000058438, Trim25, Pctp, Nme2, Acsf2, Atp5mc1, Cdk5rap3, Sp2, Osbpl7, Epop, Mllt6, Fbxl20, Msl1, Casc3, Eif1, Kat2a, Stat5b, Coasy, Plekhh3, ENSRNOG00000051344, G6pc1, Nags, G6pc3,
Mapt, Tlk2, Cep95, Ddx5, Rpl17-ps16, Cep112, Vcf1, Mrps7, Gga3, Slc25a19, Trim65, ENSRNOG00000055043, Prpsap1, Mettl23, Jmjd6, Srsf2, ENSRNOG00000057615, LOC134478778, Slc38a10, Mrpl12, Lrrc45, Csnk1d, Gbe1, Nrip1, Rwdd2b,
Scaf4, Eva1c, Cfap298, Ifngr2, Son, Donson, Chaf1b, Igsf5, Dzip3, Cip2a, Igsf11, Tmem39a, Popdc2, Slc49a4, Ubxn7, Ahsg, Etv5, Eif4g1, Eef1akmt4, Ufd1, Cldn5, Med15, Klhl22, Ube2l3, Camsap3,
ENSRNOG00000052420, Hsph1, Hmgb1, Urad, ENSRNOG00000045540, Trrap, Ccz1, ENSRNOG00000061964, Actb, ENSRNOG00000054485, Gna12, Cox19, Fam20c, Cldn3, Baz1b, Dnajc30, Bud23, Gtf2ird1, Gusb, Ncor2, Ccdc92, Rilpl1, Snrnp35, Lrrc43, Il31,
Mlxip, Anapc7, Pptc7, Tctn1, Atxn2, ENSRNOG00000001344, Mapkapk5, Rpl6, LOC120096111, Gcn1, Srsf9, Rnf10, Usp30, Ficd, Tmem37, Ccdc93, Actr3, Ccnt2, Dars1, Srgap2, Fam72a, Klhdc8a, Timm17a, Ivns1abp, Trmt1l,
Swt1, ENSRNOG00000024849, Tor1aip2, Zbtb37, Suco, Fmo4, Fmo1, Scyl3, ENSRNOG00000051337, Tada1, Pogk, Tmco1, Atf6, ENSRNOG00000059725, B4galt3, Pex19, Crp, Opn3, AC115369.1, ENSRNOG00000053197, Capn2, Brox, Aida, Bpnt1, Lyplal1,
ENSRNOG00000056094, Ppp2r3b, Tgfbr3, Aff1, Enoph1, Mrpl1, Cxcl9, Sult1b1, Uba6, Igfbp7, Fip1l1, LOC134478784, ENSRNOG00000061144, Usp46, Pgm2, Pacrgl, Wdr1, Cfap184, Tada2b, Rnvu1-21, Drg1, Rnf185, Uqcr10, Xbp1, Ppp3r1,
Vcl, Sec24c, Rtraf, Kctd6, Styx, Fermt2, Ddhd1, ENSRNOG00000049130, Tmem260, Pnp, Supt16h, Mrpl52, Lrp10, Bcl2l2, Pabpn1, Ngdn, Pck2, Tinf2, Rabggta, Cideb, ENSRNOG00000010855, Ska3, Cdadc1, Spata13, Ebpl,
Spryd7, Ephx2, Trim35, ENSRNOG00000046753, Kctd9, Ints6, Kif13b, Entpd4, Ppp3cc, Fhip2b, ENSRNOG00000001030, ENSRNOG00000061933, Rbm26, Dzip1, Ubac2, Clybl, Selenok, Chdh, ENSRNOG00000060064, Itih4, Phf7, Bap1, Gdf2, Glud1, Shld2,
Ghitm, Prxl2a, Ap1m1, Pik3r2, Rex1bd, Nr2c2ap, Tm6sf2, Cilp2, LOC120097601, Sh3rf1, Spcs3, ENSRNOG00000054453, F11, ENSRNOG00000042015, Slc7a2, ENSRNOG00000054950, Pofut3, Nsd3, Kat6a, Slc25a15, Thsd1, Cdc16, ENSRNOG00000061995, Proz, Atp11a,
Arhgef7, ENSRNOG00000050485, Hnrnpk, ENSRNOG00000056679, Lect2, Slc25a48, Grk6, Simc1, Auh, Gadd45g, Secisbp2, Bicd2, Nup153, ENSRNOG00000054925, Gfod1, Prpf4b, Ripk1, Nqo2, Wrnip1, ENSRNOG00000039120, Dcdc2a, Aldh5a1, Tdp2, Acot13, Zfp322a,
Kif5b, ENSRNOG00000056249, Cul2, ENSRNOG00000041870, Rab18, Klf6, Il15ra, ENSRNOG00000062038, Dnajc1, Msrb2, Otud1, Ero1b, Cabyr, Ino80c, Rmp24, Iws1, Gypc, AABR07031674.2, Cd14, Pcdh12, Yipf5, Trim36, Cdo1, Srfbp1, Marchf3,
ENSRNOG00000055327, Synpo, Mir3557, ENSRNOG00000035603, Adrb2, ENSRNOG00000054796, Napg, Wdr7, Malt1, Afg3l2, Mbd2, Smad4, Cxxc1, Scarna18, Scarna17, Snord58a, ENSRNOG00000043171, Pstpip2, Mbp, Cyb5a, Nae1, Cnot1, Usb1, ENSRNOG00000013460, Katnb1,
Psme3ip1, Rspry1, Tom1, Dnaja2, Zfp330, ENSRNOG00000052637, Dhps, Usp38, Elmo3, Zfp90, Cog8, Nip7, ENSRNOG00000053935, Wwox, Bco1, ENSRNOG00000056389, Mbtps1, Cotl1, Clmb, Emc8, Cox4i1, Snai3, Piezo1, Taf5l1, Agt,
ENSRNOG00000060506, Lysmd3, Cmya5, Homer1, Jmy, Zbed3, Cert1, Polk, Marveld2, Mast4, Srek1, Smim15, ENSRNOG00000011105, Selenop, Rimoc1, Lifr, Prlr, Dnajc21, Ythdf3, Hltf, Ect2, Pld1, Skil, Prkci, ENSRNOG00000010119,
ENSRNOG00000053688, Ttc14, Ccna2, ENSRNOG00000059906, Sclt1, C2h4orf33, ENSRNOG00000038218, Exosc8, Alg5, Dhx36, ENSRNOG00000058126, Bche, Fnip2, Tmem144, Fgb, Plrg1, ENSRNOG00000061118, Fhip1a, Rps3a, Mef2d, Smg5, Khdc4, Scamp3, Zbtb7b, Adar,
Ubap2l, Rnu6-278, Cgn, Pogz, Ecm1, Aph1a, ENSRNOG00000030736, ENSRNOG00000060042, Polr3gl, Rnf115, Polr3c, Fmo5, Man1a2, Nras, Hipk1, Phtf1, Lrig2, Strip1, Amigo1, ENSRNOG00000033529, ENSRNOG00000061832, Palmd, Dpyd, F3, Mettl14,
LOC120101240, Ap1ar, Cfi, Etnppl, Hs2st1, Selenof, Lrrc40, Srsf11, ENSRNOG00000050210, Znrd1as1, Polr1h, Trim26, ENSRNOG00000062036, Gnl1, Prr3, Mrps18b, Ppp1r10, Atf6b, Cfb, ENSRNOG00000000418, Ehmt2, ENSRNOG00000061639, Ddx39b, Rgl2, Mtch1,
Wdr4, Gatd3a, Pfkl, Ube2g2, Dip2a, Prmt2, Specc1l, Rhobtb1, Egr2, Ak6, Hnrnph3, Gcc2, Mcu, Pcbd1, Adamts14, Asf1a, Rev3l, Armc2, ENSRNOG00000060212, Rtn4ip1, Qrsl1, AABR07045487.1, Hace1, Ascc3, ENSRNOG00000056040,
Grin1, Fbxw5, Camsap1, ENSRNOG00000057097, Nacc2, ENSRNOG00000052706, Notch1, LOC120102017, AC111292.6, Zer1, ENSRNOG00000059168, Tor1a, Golga2, Swi5, Ptrh1, Ttc16, Mapkap1, Fbxw2, Rab14, Epc2, Acvr1c, Upp2, Cd302, Sp3, Atf2,
Mtx2, Selenoh, Slc39a13, Arfgap2, C3h11orf91, Eif3m, ENSRNOG00000004926, Srp14, Bmf, Ccndbp1, Gatm, Afg2b, Secisbp2l, Sirpa, Dnaaf9, Smox, Smim26, Apmap, Rbck1, Id1, Bcl2l1, Actl10, Manbal, ENSRNOG00000058515, Srsf6,
Sgk2, Oser1, Fitm2, ENSRNOG00000058278, Ttpal, Eya2, LOC120101999, Slc9a8, Ptpn1, Rtf2, Rps21, Helz2, ENSRNOG00000015122, Dnajc5, Prpf6, Pcmtd2, Ptpn12, Rsbn1l, Cyp51, Pon3, C1galt1, Rpa3, Umad1, Coxfa4, Phf14,
Mdfic, St7, Cadps2, Wasl, Grm8, ENSRNOG00000007392, Ahcyl2, Klhdc10, Nup205, ENSRNOG00000013948, Ubn2, Fmc1, Mkrn1, Ndufb2, Tmem176b, Tmem176a, Cycs, Fkbp14, Nod1, Ggct, Rpia, Thnsl2, Mrpl35, Ptcd3, Polr1a,
Tex261, Sfxn5, Tia1, Gmcl1, Rpn1, Eefsec, Tpra1, Hdac11, Slc41a3, Slc6a6, Arl8b, Edem1, Camk1, Rpusd3, Tatdn2, Mkrn2, Rpl32, Snora7b, Marchf8, Ankrd26, Wnk1, Slc6a13, Foxj2, Necap1, C1s,
Chd4, ENSRNOG00000053614, Iffo1, Tnfrsf1a, Tspan9, ENSRNOG00000057273, Pik3c2g, Etnk1, Lmntd1, Tuba3b, Rassf8, Sinhcaf, Tmem70, Msc, Rps20, Snord54, Rab2a, Otud6b, Ndufb6, Dnajb5, Creb3, Tln1, Hrct1, ENSRNOG00000050061, Anp32b,
Slc44a1, Rad23b, Abitram, Elp1, Dnajc25, ENSRNOG00000049085, Ptbp3, Prpf4, ENSRNOG00000029785, Snapc3, ENSRNOG00000006721, Plin2, Hook1, AABR07049299.1, Angptl3, Pgm1, Mier1, ENSRNOG00000061352, Yipf1, Gpx7, Foxd2, ENSRNOG00000051636, Efcab14, Hpdl, Urod,
Snord55, Snord46, Rps8, Kdm4a, Cdc20, Ppih, Smap2, Rlf, Trit1, Heyl, Ndufs5, Inpp5b, Eva1b, Ago4, Ncdn, Kiaa0319l, Zmym4, Ak2, Marcksl1, Txlna, LOC120103260, Paqr7, Maco1, Mir6333, Fuca1,
Gale, Rpl11, E2f2, Asap3, ENSRNOG00000022457, Ubr4, Sdhb, Szrd1, Cplane2, Tnfrsf1b, Clcn6, H6pd, Rere, C5h1orf174, Ski, Slc35e2b, Ccnl2, Strn, Sos1, Prepl, ENSRNOG00000060905, Foxn2, Ppp1r21, Fam98a, Ttc27,
Lclat1, Ift172, Ppm1g, Gtf3c2, Hadha, Pum2, Ttc32, Ddx1, E2f6, Klf11, ENSRNOG00000008551, Bcap29, ENSRNOG00000034203, 2700097O09Rikl, Srp54a, Prorp, Ppp2r3c, Nfkbia, ENSRNOG00000004791, Sav1, Trmt5, Slc38a6, Cdc50b, Sgpp1, AABR07064867.2,
Zbtb25, Pals1, Atp6v1d, Eif2s1, Plek2, Dcaf5, Slc10a1, Synj2bp, Map3k9, Acot2, Heatr4, ENSRNOG00000055422, Pomt2, Gstz1, Adck1, Rin3, Ubr7, Gon7, Serpina4, Ccnk, Yy1, Wars1, Dync1h1, Exoc3l4, Zbtb42,
Nudt14, Coq10a, Smarcc2, Mmp19, Tle2, LOC120093905, ENSRNOG00000047196, Cnn2, Mier2, Wiz, ENSRNOG00000056811, Hnrnpm, Marchf2, Pwp1, Aldh1l2, Igf1, Nedd1, Ndufa12, Atp2b1, Acss3, Zdhhc17, Yeats4, Dyrk2, Helb, ENSRNOG00000035642,
Slc16a7, Atp23, Tspan31, Kif5a, Dctn2, Ddit3, R3hdm2, Stat6, Zbtb39, Ywhaz, Oxr1, Zhx2, Tbc1d31, Fam91a1, ENSRNOG00000056539, Lratd2, ENSRNOG00000055178, Zfat, Chrac1, Gsdmd, Sack1h, Scrib, Hgh1, Mroh1, Fbxl6,
Slc52a2, Vps28, ENSRNOG00000041197, Arhgap39, Zfp251, Txn2, ENSRNOG00000056922, C1qtnf6, ENSRNOG00000057757, Pick1, Tmem184b, Naga, Cyp2d5, ENSRNOG00000056943, Cyp2d2, Arfgap3, Tspo, Pnpla3, Phf21b, Ncaph2, Lmf2, Shank3, Alg10, ENSRNOG00000051808, Twf1,
Slc38a4, Pfkm, Adcy6, Arf3, Kmt2d, Dnajc22, Smarcd1, Dip2b, Atf1, ENSRNOG00000048932, Soat2, Rarg, Prr13, Atf7, Sesn3, ENSRNOG00000052076, Dnm2, Smarca4, Swsap1, Dpy19l1, Septin7, ENSRNOG00000047843, Tbcel, Cbl, AC112557.1,
Dpagt1, ENSRNOG00000052170, Arcn1, Rnf214, Apoa4, Bud13, Rbm7, C8h11orf71, Dlat, Fdxacb1, Sik2, Ireb2, Psma4, Ptpn9, Clk3, Loxl1, Hexa, ENSRNOG00000062271, Dapk2, Vps13c, Ice2, Gtf2a2, Rnf111, Pierce2, Ccpg1,
Onecut1, Mapk6, ENSRNOG00000058555, Gsta4, Tent5a, Dop1a, Morf4l1, Rnf7, Foxl2, Cdv3, Alas1, Pcbp4, Tusc2, Hyal2, Qrich1, Prkar2a, Ip6k2, Trex1, Nme6, Map4, Rtp3, Ubp1, Cmtm8, Oxsr1, Exosc7,
Tbc1d5, ENSRNOG00000047322, Kdm4b, Mydgf, Mpnd, Taf8, C9h6orf132, Cimip3, Mrpl2, Klc4, Cyp39a1, Slc25a27, ENSRNOG00000061311, ENSRNOG00000052150, Ogfrl1, Hs6st1, Neurl3, Kansl3, Rev1, Rpl31, Cnot11, Stk17b, C9h2orf69, Cflar, Ndufs1,
Eef1b2, Mdh1b, Fastkd2, Fzd5, Mreg, ENSRNOG00000057887, Tns1, Cnot9, Zfand2b, ENSRNOG00000062176, ENSRNOG00000053377, Trip12, Fbxo36, Psmd1, Ptma, Nppc, Neu2, Rab17, Cops9, Rnpepl1, Thap4, Atg4b, Nudt12, Vapa, ENSRNOG00000015733,
ENSRNOG00000030644, AY172581.14, Araf, Usp11, Cdk16, Bcor, Mid1ip1, ENSRNOG00000058059, Tfe3, Hsd17b10, Syap1, Dmd, Amer1, Med12, Taf1, Pin4, Phka1, ENSRNOG00000021552, Magt1, Chmp1b2, ENSRNOG00000045768, Rpl36a, Zmat1, Slc25a43, Nkrf,
Stag2, Gdi1, Tafazzin, Atp2b3, Ppil4, Pex3, Adat2, Vta1, Abracl, Hebp2, Ifngr1, Ptprk, Arg1, Med23, Ccn2, Vnn3, Ncoa7, Tppp, Slc12a7, Ccdc170, Acat2, Psmb1, LOC148007193, Ndufa3, Chmp2a,
Zfp580, Kmt5c, ENSRNOG00000018621, Ppp5c, Dmwd, Polr1g, Phldb3, Zfp574, Dedd2, Pafah1b3, Megf8, Dmac2, ENSRNOG00000043320, Numbl, Psmc4, Pak4, ENSRNOG00000019831, Zfp36, Timm50, Ech1, Zfp84, Ggn, Spred3, Cep89, Faap24,
Tdrd12, Rgs9bp, Dpy19l3, ENSRNOG00000052041, Pop4, Atf5, Nup62, Prmt1, Bcl2l12, Rras, ENSRNOG00000062298, Ftl1, ENSRNOG00000057558, Bcat2, Dbp, Grwd1, Kcnj11, Uevld, ENSRNOG00000050806, Mrgprb2, Htatip2, Herc2, Ube3a, Tm2d3, Mef2a,
Aen, Anpep, Sema4b, Cib1, Hddc3, Furin, Btbd1, Abhd17c, Zfand6, ENSRNOG00000037327, Nox4, Uvrag, Ucp2, Fam168a, Inppl1, Nup98, Rhog, Fhip1b, Arfip2, Timm10b, Dnhd1, Akip1, Zfp143, Eif4g2, ENSRNOG00000051795,
Gde1, LOC147996946, ENSRNOG00000061844, Polr3e, Cdr2, Mfsd13b, Ndufab1, Plk1, Rbbp6, Nupr1, Nsmce1, Il4r, ENSRNOG00000057696, Tufm, Cln3, Sgf29, Ppp4c, Taok2, Mvp, ENSRNOG00000020217, Maz, Dctpp1, Sephs2, Zfp668, Tial1,
Wdr11, Oat, Dock1, ENSRNOG00000053950, Lrrc27, Pwwp2b, Ric8a, Nadsyn1, Ano1, Ppp6r3, Aldh3b1, Ndufv1, Pitpnm1, Rps6kb2, Kdm2a, ENSRNOG00000057099, Efemp2, Mus81, Scyl1, Frmd8, Atg2a, Map4k2, Bad, Fkbp2, Slc3a2,
ENSRNOG00000059148, Snord26, Nxf1, Rom1, B3gat3, Mta2, Fth1, Fads3, Dagla, ENSRNOG00000020693, Tmem132a, Ostf1, Gna14, Zfand5, Klf9, Ptar1, Tmem252, Smarca2, Rfx3, Ak3, Sgms1, ENSRNOG00000035639, Pank1, ENSRNOG00000061638, Fgfbp3,
Cep55, Zfp518a, ENSRNOG00000051826, Tm9sf3, Lcor, ENSRNOG00000055976, Marveld1, Zfyve27, Sema4g, Lzts2, Fbxl15, Cuedc2, Cnnm2, Slk, ENSRNOG00000052176, Habp2, ENSRNOG00000061365, ENSRNOG00000050873, Snx29, Dexi, Emp2, Sec14l5, Ubn1, Glyr1, Cdip1,
Hmox2, Tnfrsf12a, ENSRNOG00000003721, Rnps1, Tbl3, Meiob, Ift140, Jpt2, Lmf1, Mettl26, Mrpl28, Bnip1, Ubtd2, Stk10, Hmmr, Nudcd2, Slu7, Ublcp1, Ifi47, Mapk9, Sqstm1, Msantd5, Leap2, Cdc42se2, ENSRNOG00000000622,
Slc36a1, Galnt10, Mprip, Flcn, Ulk2, Snord49b, Snord49a, Tvp23b, Rpl26, Eif5a, ENSRNOG00000058245, Ctdnep1, Elp5, ENSRNOG00000057661, Bacc1, Alox12, Kif1c, Med31, ENSRNOG00000014865, Zzef1, Cyb5d2, Shpk, Ctns, ENSRNOG00000061994, Dph1,
AABR07030019.1, ENSRNOG00000007771, Gemin4, Timm22, Phf12, Sez6, Sdf2, Supt6h, Slc13a2, Tmem97, Lyrm9, Ksr1, LOC120095373, Suz12, Mir632, Myo1d, Rpl30-ps1, Wfdc21, Heatr6, AABR07030147.1, Hnf1b, C10h17orf78, Dynll2, Taf11l1, ENSRNOG00000002456,
Spag9, Xylt2, Mrpl10, Lrrc46, Psmb3, Cwc25, Lasp1, Rpl19, Cdk12, Cdc6, Rara, Retreg3, Tubg1, Rpl27, Nbr1, Rdm1, ENSRNOG00000056256, Ubtf, Grn, Adam11, Hexim1, Arhgap27, Gosr2, ENSRNOG00000062053, Dcaf7,
Taco1, Ftsj3, Psmc5, Tex2, ENSRNOG00000052902, C10h17orf58, Bptf, Nol11, Snora80d, Amz2, Wipi1, Gprc5c, Fdxr, Tmem94, Caskin2, Tsen54, Galk1, Wbp2, Mrpl38, Acox1, Rnf157, Rhbdf2, Mfsd11, Tk1, Afmid,
Tha1, ENSRNOG00000002946, Rbfox3, Gaa, Endov, Chmp6, P4hb, Gps1, Rfng, Wdr45b, Fn3krp, Qtgal, C11h3orf38, App, Sod1, Il10rb, Dnajc28, Itsn1, Rcan1, Psmg1, Bace2, Ripk4, Prdm15, ENSRNOG00000052394, Tomm70,
Zbtb11, Gtpbp8, Atp6v1a, ENSRNOG00000038951, Lrrc58, Golgb1, Hspbap1, Heg1, Tnk2, Wdr53, ENSRNOG00000061515, Acap2, Hes1, Plaat1, St6gal1, Dnajb11, Tbccd1, Tmem41a, Abcf3, Dvl3, Septin5, Crkl, Serpind1, Hic2, Dnm1l,
Snai2, Stard13, Zfp358, Stxbp2, Timm44, Slc46a3, Smurf1, Daglb, Tnrc18, ENSRNOG00000001107, Iqce, Get4, Zfp68, Taf6, Cnpy4, Mospd3, Gnb2, Pop7, Hspb1, Pom121, Abhd11, Gtf2i, Sbds, Phkg1, Gtf2h3,
Eif2b1, Sbno1, ENSRNOG00000058740, Ogfod2, Hip1r, Zcchc8, Rnf34, Atp2a2, Ppp1cc, Rita1, Plbd2, Pebp1, ENSRNOG00000051966, ENSRNOG00000052742, Acads, Gltp, Svop, Kiaa1671, Hps4, Mn1, Ulk1, Golga3, Kdsr, Clasp1, Cxcr4,
C13h1orf116, Mapkapk2, Rassf5, Rab29, Rbbp5, Etnk2, Rabif, Kdm5b, Phlda3, Camsap2, Ddx59, F13b, Tsen15, Dhx9, Acbd6, Qsox1, Tor3a, Ralgps2, Sec16b, Cacybp, Snord74b, Mettl13, F5, Dpt, Xcl1,
Tiprl, Dcaf6, Mpc2, Creg1, Ildr2, Uck2, Cfap126, Tomm40l, Ndufs2, ENSRNOG00000047123, LOC120096440, Ncstn, Copa, Igsf8, Drc8, Ahctf1, Cnih4, Degs1, Tp53bp2, ENSRNOG00000061273, ENSRNOG00000004101, ENSRNOG00000043772, Ddx3, Kctd3, Prox1,
Nsl1, ENSRNOG00000060487, C13h1orf74, Plxna2, Dgkq, Tmem175, Gak, Atp5me, Gfi1, ENSRNOG00000047302, ENSRNOG00000061922, Klhl8, Abraxas1, ENSRNOG00000043926, Sec31a, Tmem150c, G3bp2, Cxcl1, Albfm1, Afm, Cox18, Ugt2a3, Cep135, Nfxl1, Rbm47,
Ube2k, Klf3, ENSRNOG00000055956, ENSRNOG00000047351, Stim2, Pi4k2b, ENSRNOG00000049999, Med28, Stx18, Evc, Trmt44, Mxd4, Fgfr3, ENSRNOG00000055144, Uvssa, Ywhah, Prr14l, Sfi1, Eif4enif1, Patz1, Sec14l3, Gas2l1, Urgcp, Upp1, Ddc,
Grb10, Spred2, Slc1a4, ENSRNOG00000051501, Cct4, Pnpt1, Cfap36, Prorsd1, Mtif2, Rps27a, Clhc1, Rtn4, Psme4, Dlg5, Comtd1, Dusp29, Zswim8, Rarb, Ngly1, ENSRNOG00000060406, Cadps, Psmc6, Exoc5, Ap5m1, Oxa1l,
Rem2, Ajuba, ENSRNOG00000051196, ENSRNOG00000054168, Trim13, Adra1a, Bnip3l, Cdca2, Rnaseh2b, Wdfy2, Fdft1, Gata4, Msra, Sorbs3, Rcbtb2, ENSRNOG00000060737, Sucla2, Esd, Cog3, Slc25a30, Nufip1, Gpalpp1, Ccdc122, Commd6, ENSRNOG00000024294,
ENSRNOG00000045638, Mycbp2, ENSRNOG00000053968, AABR07019088.1, Ndfip2, Tgds, Rap2a, Zmiz1, Ppif, Slmap, Arf4, Anxa11, Stimate, Sh3bp5, Tspan14, Mbl1, Sin3b, Smim7, Eps15l1, ENSRNOG00000039528, Use1, Rpl18a, Arrdc2, Jund, Lsm4,
Gdf15, Ell, Slc25a42, Mau2, Sugp1, Atp13a1, Klhl2, ENSRNOG00000050725, Fbxo8, Cep44, Vegfc, Neil3, Ufsp2, Cfap96, Frg1, Pcm1, Lonrf1, Dusp4, Tti2, Ddhd2, Gpat4, Ikbkb, Polb, Alg11, Coprs,
ENSRNOG00000056791, Upf3a, F7, Lig4, ENSRNOG00000014648, Fancc, Ptch1, Habp4, LOC120097964, Idnk, Hnrnpa0, Pdlim7, Prr7, Lman2, Nsd1, Zfp346, Nxnl2, Card19, Phf2, Id4, Kif13a, Sirt5, Ranbp9, Riok1, Cage1,
Ppp1r3g, ENSRNOG00000021752, Dusp22, ENSRNOG00000049649, ENSRNOG00000052593, H1f4, ENSRNOG00000052845, ENSRNOG00000055106, ENSRNOG00000055512, Stard3nl, Yae1, Mplkip, Mrpl32, Psma2, Ggps1, Idi1, Wdr37, Gtpbp4, Mtr, Lgals8, Pitrm1, Fbh1, Ankrd16, Itih2, Upf2,
Stam, Mtmr1, Greb1l, Mib1, Rmc1, Impact, Elp2, Slc39a6, Tpgs2, Proc, Ercc3, LOC120098360, Srp19, Egr1, Dnajc18, ENSRNOG00000019799, Spry4, Mospd4, Commd10, Dmxl1, Snx2, ENSRNOG00000054920, Tcof1, Ablim3, Nars1,
Zfp532, Spire1, Ptpn2, Tcf4, Zfp516, Tmx3, Dync1li2, Setd6, Mmp15, Dok4, Arl2bp, Nup93, Bbs2, Fto, Siah1, Gpt2, LOC120098747, Ddx39a, Rfx1, ENSRNOG00000024754, Dcaf15, Cc2d1a, Brme1, ENSRNOG00000054344, Nfix,
Wdr83, Vps35, Orc6, ENSRNOG00000042410, Anapc10, Abce1, ENSRNOG00000049370, Ces2h, E2f4, Fhod1, Atp6v0d1, Smpd3, Utp4, Derpc, Vps4a, Cyb5b, Psmd7, Hp, Glg1, Aars1, Ddx19a, Snord111b, Wdr59, Znrf1, Gabarapl2,
Cenpn, Gan, Cmip, Taf1c, C19h16orf95, ENSRNOG00000057071, LOC120098724, Irf8, Rnf166, Ctu2, Cdt1, ENSRNOG00000055067, ENSRNOG00000053560, Cog2, C19h1orf198, Exoc8, Sprtn, Tsnax, Dhfr, ENSRNOG00000013673, Mtx3, Dmgdh, Bhmt2, Wdr41, Utp15,
Ankra2, Tmem171, ENSRNOG00000052167, Ccnb1, ENSRNOG00000059628, Cwc27, Slc38a9, Plpp1, Paip1, Agxt2, Brix1, Rad1, Sub1, Zfr, Mtmr12, Myo10, Zfp622, Ankh, Dap, Cct5, Atpsckmt, Zfp455, Snx16, ENSRNOG00000032426, ENSRNOG00000055011,
Hnf4g, Armc1, Pde7a, ENSRNOG00000051777, Fxr1, Acad9, Bltp1, Larp1bl, Elf2, Cog6, Ufm1, Siah2, Med12l, Slc33a1, ENSRNOG00000054441, Rarres1, Rapgef2, Rbm46, Fga, Sh3d19, Ntrk1, Prcc, Isg20l2, Mettl25b, Gpatch4,
Iqgap3, Trim46, Krtcap2, Slc50a1, Shc1, Ube2q1, Tpm3, Slc39a1, Ilf2, Them4, Scnm1, Lysmd1, ENSRNOG00000057843, Rprd2, Bola1, ENSRNOG00000045753, ENSRNOG00000060836, ENSRNOG00000060441, Pex11b, Pdzk1, Hmgcs2, ENSRNOG00000015222, Trim45, Atp1a1, Vangl1,
Mov10, Capza1, St7l, Cttnbp2nl, ENSRNOG00000051467, Gstm1, Ampd2, Atxn7l2, Scarna2, Eeig2, Slc25a24, Rnpc3, Agl, Rwdd3, Arhgap29, AABR07013165.1, Pde5a, Fabp2, Tifa, Gar1, Ostc, Slc39a8, Metap1, Gtf2b, Odf2l,
Syde2, Spata1, ENSRNOG00000015936, Rpf1, Dnajb4, Fubp1, Pigk, Cryz, Tyw3, Zranb2, ENSRNOG00000000748, Trim39, Rpp21, Atat1, Gtf2h4, Slc39a7, Psmb9, Ager, ENSRNOG00000050183, Snord84, Ddah2, Apom, Prrc2a, ENSRNOG00000061998, Daxx,
Kifc1, ENSRNOG00000062046, Phf1, ENSRNOG00000062065, Kctd20, Srsf3, Nudt3, ENSRNOG00000045387, Pacsin1, Taf11, Anks1a, Tead3, Ndufv3, Cbs, Sumo3, Slx9, Pofut2, Cisd1, Tfam, Cabcoco1, ENSRNOG00000048831, Septin10, Psap, Cep85l, Fabp7,
Traf3ip2, Sec63, Sobp, Mtres1, Zmynd19, Nelfb, Tubb4b, Tprn, Paxx, Tmem250, Dnlz, Entr1, Pmpca, Adamts13, Barhl1, Coq4, Trub2, Pkn3, Endog, Sh3glb2, Dolpp1, ENSRNOG00000047244, ENSRNOG00000059375, Asb6, Ptges2,
Slc2a8, Lmx1b, Ndufa8, Golga1, Arl5a, Nr4a2, Marchf7, Fign, Bbs5, Fastkd1, Dlx1, LOC120101567, Gpr155, Ube2e3, Zc3h15, Med19, P2rx3, Ssrp1, Nup160, Ptpmt1, Madd, Pacsin3, ENSRNOG00000043204, Ttc17, Commd9,
Cat, Pax6, Mpped2, ENSRNOG00000045698, Lgr4, Slc12a6, Emc4, Emc7, Dph6, ENSRNOG00000055241, Ccdc9b, Rpap1, ENSRNOG00000015277, Shf, Dut, ENSRNOG00000024256, Cops2, Galk2, Gabpb1, Sppl2a, Ap4e1, Mrps5, Nphp1, Idh3b, Pced1a,
Vps16, Mrps26, Ubox5, Itpa, ENSRNOG00000060117, Jag1, Esf1, Ndufaf5, Snx5, Zfp133, Polr3f, Rin2, Crnkl1, Cfap61, Kiz, Xrn2, Fkbp1a, Pdrg1, Plagl2, Pofut1, Kif3b, LOC103691935, Dnmt3b, Gss, Samhd1,
Mafb, Plcg1, Sdc4, Wfdc2, Ube2c, Snai1, Rbm38, Pmepa1, Stx16, Lsm14b, Hrh3, Lama5, ENSRNOG00000010180, Xrcc2, Rheb, Chpf2, Tomm7, Orc5, Gnai1, Dmtf1, Akap9, Mterf1, Ankib1, Krit1, Gatad1,
Bet1, Pon1, Samtor, Capza2, Arf5, Mkln1, Tmem140, ENSRNOG00000046109, Ezh2, ENSRNOG00000059013, Y_RNA, Pdia4, Krabd3, Atp6v0e2, Spmip4, Tax1bp1, Znrf2, Kbtbd2, Nt5c3a, Lancl2, Herc3, St3gal5, Vamp8, Tgoln2, ENSRNOG00000043460,
Eva1a, Zfp638, Smyd5, Alms1, Pcyox1, Aak1, Isy1, Cnbp, Copg1, Mgll, Mcm2, Wnt7a, Xpc, Lsm3, Tafa4, Eogt, Sumf1, Mtmr14, Cidec, Creld1, Brk1, Vhl, Sec13, Washc2c, Dcp1b,
Fbxl14-ps1, ENSRNOG00000054613, Rad52, Hdhd5, ENSRNOG00000037188, C1r, Lpcat3, Usp5, Cdca3, Mlf2, Cops7a, Zfp384, LOC147995063, Pzp2, LOC102553980, Clec2g, ENSRNOG00000045840, Ppfibp1, Mrps35, Cops5, Rrs1, Atp6v1h, Cyp7a1, Plekhf2, Ndufaf6,
Pdp1, Decr1, Osgin2, Cpne3, Ufl1, Casp8ap2, Lyrm2, Pm20d2, Pnrc1, Akirin2, Orc3, ENSRNOG00000011990, Ubap1, Fancg, Dcaf10, Erp44, Abca1, Epb41l4b, Palm2akap2, ENSRNOG00000017047, ENSRNOG00000015195, Whrn, Megf9, Ttc39b, Mir3554,
Cdkn2b, ENSRNOG00000054667, Nfia, Tm2d1, Usp1, Dnai4, Cdcp2, Czib, Zyg11a, Coa7, ENSRNOG00000056344, Cmpk1, Cyp4a1, Lrrc41, Rad54l, Pik3r3, ENSRNOG00000060163, Mmachc, Ccdc163, Plk3, ENSRNOG00000061093, Tmem53, Armh1, St3gal3, Hyi,
C5h1orf50, P3h1, Ppcs, Zmynd12, Cited4, Exo5, Mfsd2a, Pabpc4, Pou3f1, Utp11, Mrps15, AABR07049918.1, Zbtb8a, LOC120103253, Bsdc1, Iqcc, Snrnp40, Zcchc17, Pum1, Rcc1, Snora73b, LOC120103239, Sesn2, Dnajc8, Xkr8,
Dhdds, Pdik1l, Stmn1, ENSRNOG00000045542, Tmem50a, Syf2, Srsf10, Pnrc2, Hmgcl, Alpl, Hp1bp3, Otud3, ENSRNOG00000042696, Slc66a1, Akr7a2, Akr7a3, Mrto4, Emc1, Arhgef10l, ENSRNOG00000054390, ENSRNOG00000061263, Zbtb17, Plekhm2, Dnajc16, Efhd2,
ENSRNOG00000060181, Prdm2, Exosc10, Dffa, Slc2a5, Zbtb48, Nol9, Gpr153, Wrap73, Rer1, Morn1, Prkcz, ENSRNOG00000057101, Vwa1, Ube2j2, C5h1orf159, Agrn, Noc2l, Gpatch11, Heatr5b, Rmdn2, ENSRNOG00000033125, Pkdcc, ENSRNOG00000054592, Cript,
ENSRNOG00000061808, Epcam, Slc30a6, Wdr43, LOC120093473, Ehd3, ENSRNOG00000056254, Cgref1, Agbl5, Adgrf3, Atad2b, Wdcp, ENSRNOG00000058896, ENSRNOG00000055154, ENSRNOG00000056615, Nol10, Ahr, Agmo, ENSRNOG00000052473, ENSRNOG00000059853, ENSRNOG00000054722, ENSRNOG00000060445, Snx6, Sec23a, Lrr1,
Mgat2, Klhdc1, ENSRNOG00000046615, ENSRNOG00000048912, ENSRNOG00000058083, L2hgdh, Dmac2l, Cdkl1, Trim9, Tmx1, Arid4a, Timm9, L3hypdh, Hif1a, ENSRNOG00000052719, Actn1, Erh, Slc39a9, Srsf5, Acot3, Zfp410, Arel1, ENSRNOG00000061785, Spata7, Psmc1,
Nrde2, Rps6ka5, Dglucy, Trip11, Atxn3, Lgmn, Itpk1, Wdr20, Zfp839, Mark3, Klc1, Aspg, Tmem179, Brf1, Tex22, Esyt2, ENSRNOG00000055515, ENSRNOG00000058979, Ptges3, Spryd4, Pan2, Nabp2, Rab5b, Dgka, Tmem198b,
Snord37, Lsm7, Sppl2b, Amh, Mknk2, Scamp4, Rexo1, Mbd3, Dazap1, ENSRNOG00000015999, Cbarp, Arid3a, ENSRNOG00000062251, Ptbp1, Cdc34, Tpgs1, Brd4, Cyp4f5, ENSRNOG00000062306, Rtcb, Abtb3, ENSRNOG00000006987, Tcp11l2, Nr1h4, ENSRNOG00000057175,
Ube2n, Nudt4, Pawr, Bbs10, Frs2, Cpsf6, Tbk1, Irak3, Usp15, ENSRNOG00000045681, B4galnt1, ENSRNOG00000052955, Mbd6, Inhbe, Sdr9c7, Mterf3, Ptdss1, Sdc2, Cox6c, Fzd6, Ext1, Taf2, ENSRNOG00000062162, Ndrg1, Rpl36l1,
Gli4, Mafa, Parp10, Adck5, ENSRNOG00000060996, Apol3l1, LOC120093913, Ift27, Triobp, Gcat, C7h22orf23, Polr2f, Ddx17, Dnal4, Tnrc6b, Mrtfa, Zc3h7b, Tef, Pmm1, Srebf2, Wbp2nl, Arhgap8, Gtse1, Trmu, Tbc1d22a,
ENSRNOG00000037087, Alg12, Creld2, Zcrb1, Pphln1, ENSRNOG00000060824, Arid2, Slc38a2, Ddx23, Rnd1, Dhh, Lmbr1l, Tuba1c, Mcrs1, Tfcp2, ENSRNOG00000057674, Cbx5, Tmem123, Cep126, Maml2, ENSRNOG00000053722, Bkgd, Taf1d, Chordc1, Raver1,
Keap1, Tmed1, Odad3, Prkcsh, Ecsit, Bbs9, ENSRNOG00000056108, Herpud2, Thyn1, Acad8, Jam3, St3gal4, Hspa8, Thy1, C2cd2l, H2ax, ENSRNOG00000057300, Trappc4, Rps25, Cenatac, Tmem25, ENSRNOG00000026753, ENSRNOG00000052246, Apoa5, Zpr1,
Rexo2, Nnmt, Zw10, Poglut3, Acat1, Cul5, Dnaja4, Rpp25, Cd276, Nptn, Adpgk, Parp6, ENSRNOG00000058023, Anp32a, Cln6, C8h15orf61, Hacd3, Dpp8, ENSRNOG00000060577, Pdcd7, Rbpms2, Oaz2, ENSRNOG00000055029, ENSRNOG00000058622, ENSRNOG00000053734
